Organism: Homo sapiens
Source: Harmonizome dataset Pathway Commons Protein-Protein Interactions
Set type: interacting protein
Association: protein-protein associations from low-throughput or high-throughput protein-protein interaction data
Measurement: association by data aggregation

Genes (226):
AAK1, ABL1, ABL2, ACOX3, ACTB, ACTN4, ACVR1, ACVR1B, ACVR2A, ACVR2B, ADAM28, ADCK1, ADK, AFF4, ALDOA, ALPK3, ANAPC5, ANAPC7, ANP32A, ANXA2, AP2A1, AP2B1, AP2M1, ARAF, ATAD3B,
ATF2, ATP5F1A, ATP5F1B, ATP5F1C, AURKA, AURKB, AZI2, BAMBI, BCR, BMP2, BMP2K, BMP4, BMP5, BMP6, BMP7, BMPR1B, BMPR2, BRAF, BRD3, BRD4, BTK, C2CD5, CAD, CAMK2B, CAMK2D,
CAMK2G, CAMKK2, CAV1, CCNH, CDK1, CDK12, CDK13, CDK2, CDK5, CDK7, CDK9, CLK1, COQ8A, CSK, CSNK1A1, CSNK1D, CSNK1E, CSNK1G3, CSNK2A1, CSNK2A2, CSNK2B, DCK, DCTPP1, DDR1, DOK1,
DOK2, DYRK1A, EIF2AK1, EIF2AK4, EIF3J, EPHA7, EPHB1, EPHB2, EPHB4, FER, FGFR1, FKBP1A, FKBP1B, FRYL, FST, FSTL1, FYN, G3BP1, GAK, GAPVD1, GDF5, GDF6, GDF9, GFPT1, GRAMD1A,
GSK3A, GSK3B, HCK, HIPK1, HNRNPU, HOXC8, HRAS, HRNR, HSP90AA1, HSP90AB1, IGSF1, INPPL1, JAK1, JAK2, KIT, LIMK1, LIMK2, LSM14A, LYN, MAP2K2, MAP3K11, MAP3K2, MAP3K3, MAP3K4, MAP3K7,
MAP3K7CL, MAP4K2, MAP4K5, MAPK1, MAPK10, MAPK14, MAPK3, MAPK6, MAPK9, MARK1, MARK2, MARK3, MARK4, MELK, MLLT1, MNAT1, NCK2, NEDD4, NEDD4L, NEK11, NEK9, NLK, NQO2, NRAS, NTRK1,
PAK4, PDE4A, PDHA1, PDPK1, PEG10, PIP4K2C, PKMYT1, PKN1, PKN3, PLK4, PRKAA1, PRKAB1, PRKAB2, PRKCA, PRKCB, PRKCD, PRKCQ, PRKD2, PRKDC, PTK2, PTK2B, PTPN18, RIPK2, RPS6KA1, RPS6KA2,
RPS6KA3, RRAS, RUNX2, SACK1A, SEC16A, SF3B4, SHC1, SIK2, SIK3, SLK, SMAD1, SMAD2, SMAD3, SMAD5, SMAD6, SMAD7, SMAD9, SMURF1, SPEG, SRC, SRRM2, SSB, STK16, SYK, TAB1,
TAB2, TANK, TAOK1, TAOK3, TBK1, TBKBP1, TEC, TESK2, TGFBR1, TGFBRAP1, TMEM94, TMX1, TNFRSF14, TNIK, TNK1, TNK2, TSC22D1, TTN, TUBA1B, TYK2, UBC, ULK3, USP15, WEE1, YES1,
ZMYND11

Gene list: BMPR1A
bone morphogenetic protein receptor, type IA. The bone morphogenetic protein (BMP) receptors are a family of transmembrane serine/threonine kinases that include the type I receptors BMPR1A and BMPR1B and the type II receptor BMPR2. These receptors are also closely related to the activin receptors, ACVR1 and ACVR2. The ligands of these receptors are members of the TGF-beta superfamily. TGF-betas and activins transduce their signals through the formation of heteromeric complexes with 2 different types of serine (threonine) kinase receptors: type I receptors of about 50-55 kD and type II receptors of about 70-80 kD. Type II receptors bind ligands in the absence of type I receptors, but they require their respective type I receptors for signaling, whereas type I receptors require their respective type II receptors for ligand binding. [provided by RefSeq, Jul 2008] (NCBI Entrez Gene Database, 657)
Link: http://www.ncbi.nlm.nih.gov/gene/657
